# NONHSAG047376

Organism: Homo sapiens
Source: miEAA, NPInter mature

microRNAs (74):
- hsa-miR-103a-2-5p
- hsa-miR-10a-3p
- hsa-miR-10b-3p
- hsa-miR-129-5p
- hsa-miR-142-3p
- hsa-miR-143-3p
- hsa-miR-144-3p
- hsa-miR-149-3p
- hsa-miR-151a-3p
- hsa-miR-15b-5p
- hsa-miR-16-1-3p
- hsa-miR-181b-3p
- hsa-miR-182-3p
- hsa-miR-185-3p
- hsa-miR-193b-3p
- hsa-miR-195-3p
- hsa-miR-196b-3p
- hsa-miR-199a-5p
- hsa-miR-199b-5p
- hsa-miR-19b-1-5p
- hsa-miR-218-1-3p
- hsa-miR-22-3p
- hsa-miR-25-3p
- hsa-miR-27b-3p
- hsa-miR-28-3p
- hsa-miR-300
- hsa-miR-3064-3p
- hsa-miR-3129-5p
- hsa-miR-3139
- hsa-miR-3184-3p
- hsa-miR-326
- hsa-miR-330-3p
- hsa-miR-339-5p
- hsa-miR-33a-3p
- hsa-miR-33b-3p
- hsa-miR-34a-3p
- hsa-miR-34c-5p
- hsa-miR-363-5p
- hsa-miR-367-3p
- hsa-miR-369-3p
- hsa-miR-370-3p
- hsa-miR-374a-3p
- hsa-miR-374b-3p
- hsa-miR-379-3p
- hsa-miR-381-3p
- hsa-miR-382-5p
- hsa-miR-410-3p
- hsa-miR-423-5p
- hsa-miR-424-5p
- hsa-miR-4262
- hsa-miR-4458
- hsa-miR-449a
- hsa-miR-449b-3p
- hsa-miR-4500
- hsa-miR-455-3p
- hsa-miR-4644
- hsa-miR-4770
- hsa-miR-493-5p
- hsa-miR-495-3p
- hsa-miR-497-3p
- hsa-miR-503-3p
- hsa-miR-542-3p
- hsa-miR-543
- hsa-miR-5590-3p
- hsa-miR-5688
- hsa-miR-582-3p
- hsa-miR-6088
- hsa-miR-613
- hsa-miR-6504-3p
- hsa-miR-6893-3p
- hsa-miR-708-3p
- hsa-miR-760
- hsa-miR-92a-1-5p
- hsa-miR-92b-3p
